short-chain acyl-CoA dehydrogenase deficiency pathway
Homo sapiens, Rat Genome Database Pathway Ontology annotations

An autosomal recessive metabolic disease due to alteration in the fatty acid beta oxidation pathway.

Identifier: PW:0001667
Synonyms: ACADS deficiency pathway; SCADH deficiency pathway
Parent terms: is a inborn error of lipid metabolism pathway
Evidence codes: EXP inferred from experiment

Genes annotated directly: EXP from SMPDB (14):
- ACAA2 (acetyl-CoA acyltransferase 2)
- ACADL (acyl-CoA dehydrogenase long chain)
- ACADM (acyl-CoA dehydrogenase medium chain)
- ACADS (acyl-CoA dehydrogenase short chain)
- ACADSB (acyl-CoA dehydrogenase short/branched chain)
- ACADVL (acyl-CoA dehydrogenase very long chain)
- ACAT1 (acetyl-CoA acetyltransferase 1)
- ACSL1 (acyl-CoA synthetase long chain family member 1)
- CPT1A (carnitine palmitoyltransferase 1A)
- CPT2 (carnitine palmitoyltransferase 2)
- ECHS1 (enoyl-CoA hydratase, short chain 1)
- GCDH (glutaryl-CoA dehydrogenase)
- HADHA (hydroxyacyl-CoA dehydrogenase trifunctional multienzyme complex subunit alpha)
- HADHB (hydroxyacyl-CoA dehydrogenase trifunctional multienzyme complex subunit beta)
